# cdc42

Organism: Homo sapiens
Source: Harmonizome dataset Phosphosite Textmining Biological Term Annotations
Set type: biological term
Association: protein-biological term associations by occurrence of biological term in abstracts of publications describing phosphosite on protein
Measurement: association by text-mining

cell division cycle 42. The protein encoded by this gene is a small GTPase of the Rho-subfamily, which regulates signaling pathways that control diverse cellular functions including cell morphology, migration, endocytosis and cell cycle progression. This protein is highly similar to Saccharomyces cerevisiae Cdc 42, and is able to complement the yeast cdc42-1 mutant. The product of oncogene Dbl was reported to specifically catalyze the dissociation of GDP from this protein. This protein could regulate actin polymerization through its direct binding to Neural Wiskott-Aldrich syndrome protein (N-WASP), which subsequently activates Arp2/3 complex. Alternative splicing of this gene results in multiple transcript variants. Pseudogenes of this gene have been identified on chromosomes 3, 4, 5, 7, 8 and 20. [provided by RefSeq, Apr 2013] (NCBI Entrez Gene Database, 998)

Genes (104):
ABL1 AKT1 AQP2 AQP9 ARAP3 ARHGAP31 ARHGDIA ARHGEF2 ARHGEF7 BAD BAIAP2 BCL10 BCL2 BCR CAV1 CBL CDC42 CDC42BPA CFL1 CREB1 CSF1R DCD DEF6 DOCK6 DOCK7
DOK1 ERBB2 EZR FCGR2A FGD1 FHOD1 FLT3 FMR1 FXR1 GMFG GNG12 GPSM2 GSK3B IQGAP1 ITGA4 ITGB2 ITGB3 JUN KDR LIMK1 LIMK2 MAP2K1 MAP2K3 MAP2K4 MAP3K11
MAPK1 MAPK14 MAPK3 MAPK8 MKNK1 MSN MYL12B MYL9 NCBP1 NDEL1 NF2 NGEF NTRK2 PAK1 PAK2 PAK3 PAK4 PAK5 PARD3 PGAM1 PLA2G4A PLCG1 PLK1 PPP1R14A PPP1R1B
PRKCA PRKCD PRKCZ PRKD3 PTEN PTK2 PXN RAC1 RAF1 RAPGEF1 RDX RPS6KA1 RPS6KB1 RUNX2 SRC STAT3 STAT5A STMN1 TIAM2 TNK2 TRIO TRIP10 VASP VAV1 VIM
WAS WASL WIPF1 ZAP70
